Gene set: FER
Species: Homo sapiens
Database: Harmonizome dataset Pathway Commons Protein-Protein Interactions
Description: fer (fps/fes related) tyrosine kinase. The protein encoded by this gene is a member of the FPS/FES family of non-transmembrane receptor tyrosine kinases. It regulates cell-cell adhesion and mediates signaling from the cell surface to the cytoskeleton via growth factor receptors. Alternative splicing results in multiple transcript variants. A related pseudogene has been identified on chromosome X. [provided by RefSeq, Apr 2015] (NCBI Entrez Gene Database, 2241)
Link: http://www.ncbi.nlm.nih.gov/gene/2241
Set type: interacting protein
Association: protein-protein associations from low-throughput or high-throughput protein-protein interaction data
Measurement: association by data aggregation

Genes (813):
RAN NTRK1 HNRNPK HNRNPM PRKAA1 KHDRBS2 SGK1 RPL13 CAPRIN1 PHC3 DDX5 FRYL RANBP2 ELAVL1 IQGAP1 CDH8 MAP4K2 FYB1 RPS19 PSMC2 RPS7 PSMD3 RPS6KA6 CDK11A FYN
PCDHA10 KLB STUB1 PTK2B LYZ ASAP1 NPM1 GRWD1 RPLP1 MELK MAP3K4 GAPDH COQ8A TUBA1B PCDHB8 MATR3 PRKCA BCR CDH18 PCDHA8 CDC42BPA SNRPD3 DARS1 NEK11 KRT78
DLAT RPS25 STAMBPL1 BMP2K CDH2 LIMK1 MRE11 SRP14 SNRPB2 HNRNPC YBX1 KRT13 RPSA CDH10 YWHAQ CDH22 HSPA9 PDPK1 ADK EGFR PCDH19 DNM1 CDH11 ANXA1 USP19
HNRNPH1 PCDHA4 FAT1 POLR1A ALDH3A2 NAP1L1 PCDHB12 ACVR1 CCT4 SHC1 SAXO6 PCDH20 HSP90B1 CDH20 NONO RPS6KA1 CHLSN HEBP1 ZNF326 CDC37 AHNAK DCK ARFGEF2 AURKB EPHA2
DNM2 QARS CTTN DNM3 RPL22 PRKD2 SACK1H LAMB2 DHX15 KRT9 DDOST PCDHB14 RPL27A RPS20 FLNA PCDHA6 ERCC6 PABPC4 SLK MAP3K1 PPID PSMD11 TUBB4B WEE1 HSPA1B
RPAP3 COL8A1 FAT3 EIF3E DDX20 KRT19 CDH15 CAT ULK3 PCDHGB7 UPF1 EPHA5 MTOR PSMD13 PCDHB15 PCGF2 PRKAG1 RPS28 C2CD5 RPN1 RARS1 DCTPP1 THOC2 PSMA4 ACVR2B
RPL14 DDR1 ATP5F1B MKI67 EFTUD2 PKN2 TNPO1 EIF3G MS4A2 MYBBP1A RNF2 RPS6 LYN NCK2 HCK PLCG1 XRCC6 UBC ACACA YWHAH H1-1 HNRNPL PSMD1 PPIA PCDHB2
KRT7 CHMP2A MAPK3 PCDHGB1 KRT16 CAMK2A AIMP1 EEF2 RPL18 CSNK2A2 TUBB RPS5 AGRN AR PRKCQ AFF4 RPL35A CSNK1E CSNK1G3 GAPVD1 PCDHB13 CAMKK2 CENPF NUAK1 PCDHB3
CALCOCO2 DNAJC10 MAP4K3 BCAP31 HNRNPA3 HACD3 DSC1 CDH23 RPN2 ERBB3 NQO2 CLK1 ALPK3 IRAK1 HSP90AB1 CAMK1D CHUK RPL15 SEC16A PCDHA3 MAP3K11 EIF3L PSMD12 HNRNPA2B1 TNK1
TUBB3 GTF2I PCDHA7 RPL10A CSNK1D SERPINB12 HNRNPF AHRR S100A9 RPL17 EPRS1 JUP IGF1R CCT7 CDH16 AP2B1 PCDHGC4 MET PRKDC FLG2 KRT6B TP53BP1 MARK3 CALM1 CHORDC1
GFPT1 DNAJC7 PIGK ENO1 STK3 PHC1 COPE KITLG RPS18 SF3B3 RPL5 AIMP2 SPTAN1 SNRPD2 CAMK2B GOLGB1 YWHAG DOK2 CDH4 SMYD3 KRT73 FKBPL GSK3A ZNF546 EWSR1
MAPK15 LMNA PSMD2 PSMC4 EPPK1 TFG RPS27 KIT ACOX1 PCDHGA3 TYK2 GOLGA2 SMC2 PCDHAC1 RPS3A ADAM28 ALYREF PKMYT1 ATP2A2 AURKA HSPD1 RPL7A LIMK2 BRD4 S100A8
SF3A1 SLC25A5 MAP4K5 PSMA6 HSPA5 MARK2 GNL3 SKP1 TMEM94 TMED2 RPS16 BLK DYRK1A PSMC3 RPS10 YES1 SYNE2 PRMT1 PTK2 CTNNB1 CCDC158 MYH9 PIK3R1 PDHB RPL24
ACTL6A TTN PCDHA1 DCHS1 GSN EIF3C FCER1A MAPK14 RPS23 TTC4 PSMB4 ABL1 EXOSC10 CDH9 PSMA7 PSMB1 LARS1 SUB1 RPS14 STK33 SNRPE RPL12 ACTG2 TMED9 GEMIN4
EZR ARG1 ALDOA TNFRSF14 PCDHGB2 PIM1 PCDHA2 PCDH15 PCDHB7 BTK SMG1 PRKAG2 HIPK1 DNAJC13 TMED10 AP2M1 EIF3H FKBP4 HTATSF1 KRT77 YWHAE ABL2 PCDHGA5 HSPH1 PRKCB
IPO7 EIF3I CDH6 NOP2 ATR PCDH18 MVP PABPC1 CAVIN1 PCDHGA11 ACTG1 PKN1 UNC45A NEK9 CDK7 IGF2BP3 MSH6 SMARCA4 NSUN2 SNRNP40 PRKCSH PTPN11 MDN1 ITGB4 ARAF
LARP1 YWHAB CDK13 HSPB1 TAOK1 DDB1 MAPK9 HNRNPR PHB1 HDAC1 TMF1 CDH1 EPHB2 XRN2 RPL11 MAPK6 RPL19 G3BP1 AIP BRAF EEF1D ANXA2 ATM CCT6A ALK
CELSR1 FASN CDK12 RIPK2 MAPK10 CRKL PCDH10 PAK4 ABCD3 SIK2 ATAD3B NSF CCNH ACTR2 IGF2BP1 KRT18 SGPL1 PSMD4 CDC5L CELSR3 ALB EIF4G1 RPS9 TEC CRK
LCK EPHB3 SNRPA1 LCP2 ATP5F1C PCDHA9 INPPL1 MLLT1 SERBP1 STAU1 CSNK1G1 EIF2AK1 PPP5C PRKCG EIF3A PUF60 ACTN4 CAD CDK2 SF3B2 ACTBL2 VCP PRPF4 RPS24 PCDHB1
SF3B1 SF3B4 CKAP4 KRT6A SMC3 RPL31 FKBP5 KRT8 NLK EIF3D RAD50 MAPK8 TGFBR1 CSNK1A1L PLK4 ANAPC5 TRAF2 PCDHGA12 RPL6 DYNC1LI2 RUVBL2 PCDH8 PCDH11Y RPL4 EIF3J
PTPN1 ACOT8 EIF2AK4 CTNNA1 PCDHGB6 KRT4 MLEC PRPF8 SFN SPR STAT5A RNF17 EEA1 CSNK1G2 CCT3 PCDHAC2 NIP7 PCDHB4 KRT2 H4C6 IKBKG PCDHGA2 RUVBL1 CDK1 GPRC5A
PSMC1 DYNLL1 RPS4X PCDHA13 SRPK1 STK4 EPHA7 RPL18A SRP9 RBBP7 PCDH1 RPS6KA2 TOMM34 MERTK CSNK1A1 DST APOB SURF4 MYL6 CSE1L PCDH7 RPS15A RAE1 TCP1 RAF1
SMC4 CALR AXL CTNND1 GRAP2 BRD3 PTBP1 MAP2K1 RPS2 DOK1 HNRNPD KRT15 YBEY DDX21 GSK3B GCN1 PKN3 RPS29 RPL23 FAT2 GAK TARS2 CBX4 PTPN18 CLTC
DYNC1H1 JAK2 PCDHGC3 HNRNPA1 PCDHGA6 PLEC IKBKE PCDHB16 STRAP RPS26 RPS8 FLII PDE4A RING1 TGM3 ACOX3 CDH7 TUBA1C SACK1A PCDHB10 MARS1 PIK3C2A FRK HDAC6 CHD7
FUS IDS RPL30 PCDHA12 TNIK PSMC5 KRT5 IGHE DHX9 TRIM28 RRBP1 PCDHA11 ANP32A NUCLEOLIN CDHR2 FCER1G RPL13A PCDHGA8 HRNR TANK PCDH9 FGFR1 JAK1 SIK3 CSK
HNRNPAB PCDHA5 MAP3K3 SSB KARS1 BMI1 CDK3 CDHR1 PSMC6 PRKAB1 SFPQ ATP5F1A XPO1 STK16 RPL7 ECPAS KRT14 ILF3 ATF2 KRT10 PCDHGB4 PHC2 RPS11 FGR NCK1
SYK AZI2 EPHB1 RPS13 MAP1B STAT3 ILF2 PCDHB11 RPL23A COPB1 RANGAP1 ACVR1B IKBKB UBA52 RPS6KA4 SPEG PFKP CDH12 PRKAA2 GRAMD1A GANAB FES CDK9 ACVR2A UTRN
SNRNP200 WDHD1 PIP4K2C PRPF19 PCDHGC5 PSMA2 KRT17 NUP98 PTK6 RPL8 ACTA1 PCDHB6 CAMK2G AAK1 TPR PKM PLK1 HSPA4 STK10 MARK4 CSNK2A1 ACTA2 TBKBP1 ERBB2 EPHB4
CDH19 MST1R HNRNPU SPTBN1 DNAJB1 RPLP0 MOV10 FBXO22 RASA1 HMGB1 RPL10 PRKACA PCDHB5 CDK5 EIF3F NAT10 ACTB YWHAZ RPS21 CSNK2B SQSTM1 PHKG2 TESK2 GLMN NUMA1
DYNC1LI1 ROCK2 MAP3K2 RPL3 HNRNPDL IRS1 CAMK2D INSR PCDH12 MARK1 MTREX RPL37A TTC9C CCT2 HSPA8 CDK4 LARP4B ASAH1 AHSA1 HSP90AA1 DLST EEF1G SRC PCDHGA1 CDH13
GYS1 MAPK1 ADCK1 PPL TAOK3 TBK1 FAM120A ACTC1 CCNT1 COPB2 GEMIN5 SYNCRIP RPL27 LIMA1 PRDX1 RPS3 RPS12 ANAPC7 DCD PDIA4 PRKCD CDH17 BMPR1A COPA TNK2
DSG1 DSP HNRNPUL1 TUBA4A FLNB KRT80 TMX1 PRKAB2 CELSR2 PCDHGA10 MAP2K2 LSM14A CDH5 CDH3 KPNB1 PCDHGA7 HNRNPUL2 MNAT1 CDH24 KRT1 LGALS3BP KTN1 RPS6KA3 ABI1 RACK1
POLR1C DYNC1I2 PCDH11X EIF3B PDHA1 SRRM2 IARS1 PRPF6 ACAD11 RBMX PCGF6 HSD17B4 AP2A1
